# NONMMUG018369

Organism: Mus musculus
Source: miEAA, NPInter precursor

microRNAs (2):
- mmu-mir-132
- mmu-mir-212
